# majority die during prepupal stage

Organism: Drosophila melanogaster
Source: FlyBase phenotype annotations (phenotypic class, or the anatomical structure affected)
Aspect: phenotypic class

A phenotype of a population that is the death of the majority of animals in that population during the prepupal stage.

Genes whose perturbation gives this phenotype (1):
- Atxn7 (Ataxin 7): Atxn7<KG02020> PMID:24493646

Further genes annotated to more specific terms (1):
mod(mdg4)

Identifier: FBcv:0002035
Parent terms: is a majority die during P-stage; is a some die during prepupal stage
Child terms with annotated genes: lethal - all die during prepupal stage (1)
